Organism: Caenorhabditis elegans
Source: Gene Ontology annotations
Aspect: molecular function
Evidence codes: IDA direct assay

Genes annotated directly (1):
- bet-1 (Bromodomain-containing protein bet-1): enables, IDA PMID:20181741

GO term: histone H4K5ac reader activity
A histone reader that recognizes a histone H4 acetylated at lysine 5.
Identifier: GO:0140012
Parent terms: is a histone H4 reader activity
